PMC6756037-41375 2019 392 MOESM8 ESM.xlsx-PC Up And H3K27me3 In prePB PB-Supplementary Table 5 Pathway Enrichment Analysis Of ChIP-annotation Genes Differentially Regulated In PCD
Homo sapiens, Enrichr library Rummagene signatures

Study: PMC6756037
Set type: gene sets mined from supplementary tables of open-access papers
Resource: https://rummagene.com/

Labelled up (54):
- CLCN3 (Cl-/H+ antiporter 3)
- TRIB1 (tribbles pseudokinase 1)
- AVPI1 (arginine vasopressin induced 1)
- SP100 (SP100 nuclear body protein)
- C2CD2 (C2 calcium dependent domain containing 2)
- ITGA6 (integrin subunit alpha 6)
- ACTA2 (actin alpha 2, smooth muscle)
- NIPAL3 (NIPA like domain containing 3)
- OAS3 (2'-5'-oligoadenylate synthetase 3)
- GFPT1 (glutamine--fructose-6-phosphate transaminase 1)
- VEZT (vezatin, adherens junctions transmembrane protein)
- PDXK (pyridoxal kinase)
- DUSP5 (dual specificity phosphatase 5)
- PCMTD1 (protein-L-isoaspartate (D-aspartate) O-methyltransferase domain containing 1)
- GAS6 (growth arrest specific 6)
- YIF1A (Yip1 interacting factor homolog A, membrane trafficking protein)
- SLC39A8 (solute carrier family 39 member 8)
- NFIL3 (nuclear factor, interleukin 3 regulated)
- RPN1 (ribophorin I)
- TM9SF2 (transmembrane 9 superfamily member 2)
- PDIA5 (protein disulfide isomerase family A member 5)
- PAM (peptidylglycine alpha-amidating monooxygenase)
- BMP6 (bone morphogenetic protein 6)
- IFIT3 (interferon induced protein with tetratricopeptide repeats 3)
- GOLPH3L (golgi phosphoprotein 3 like)
- FCHSD2 (FCH and double SH3 domains 2)
- SLAMF7 (SLAM family member 7)
- ICAM2 (intercellular adhesion molecule 2)
- SERPINI1 (serpin family I member 1)
- FKBP11 (FKBP prolyl isomerase 11)
- IFIT1B (interferon induced protein with tetratricopeptide repeats 1B)
- IFIT1 (interferon induced protein with tetratricopeptide repeats 1)
- INSIG2 (insulin induced gene 2)
- UBE2J1 (ubiquitin conjugating enzyme E2 J1)
- ABHD4 (abhydrolase domain containing 4, N-acyl phospholipase B)
- DHX58 (DExH-box helicase 58)
- OAS1 (2'-5'-oligoadenylate synthetase 1)
- CLIP4 (CAP-Gly domain containing linker protein family member 4)
- GNPDA1 (glucosamine-6-phosphate deaminase 1)
- NEU1 (neuraminidase 1)
- CFLAR (CASP8 and FADD like apoptosis regulator)
- NUCB2 (nucleobindin 2)
- CAV1 (caveolin 1)
- UAP1 (UDP-N-acetylglucosamine pyrophosphorylase 1)
- CREBL2 (cAMP responsive element binding protein like 2)
- SLC7A11 (solute carrier family 7 member 11)
- TBCEL (tubulin folding cofactor E like)
- TIMP2 (TIMP metallopeptidase inhibitor 2)
- STAT1 (signal transducer and activator of transcription 1)
- SGK1 (serum/glucocorticoid regulated kinase 1)
- FGL2 (fibrinogen like 2)
- YIPF4 (Yip1 domain family member 4)
- BSPRY (B-box and SPRY domain containing)
- PRKCI (protein kinase C iota)
